# competitive fitness: increased (part 11 of 11)

Organism: Saccharomyces cerevisiae S288C
Source: Saccharomyces Genome Database phenotype annotations

The ability of a mutant strain to grow or survive under conditions of direct competition with wild type or other mutants.

Genes whose perturbation gives this phenotype, continued:
- HEL1: null, competitive growth, minimal medium, Relative fitness score: 1.008 PMID:18622397
- MSH6: null, homozygous diploid, competitive growth, synthetic complete medium (SC) PMID:23103169
- APD1: null, competitive growth, minimal medium, Relative fitness score: 1.002 PMID:18622397
- ZRT3: null, competitive growth, minimal medium, Relative fitness score: 1.014 PMID:18622397
- BMT2: null, homozygous diploid, competitive growth, glycerol medium (YPG) PMID:23103169
- VPS74: null, competitive growth, minimal medium, Relative fitness score: 1.005 PMID:18622397
- YLR296W: null, competitive growth, minimal medium, Relative fitness score: 1.008 PMID:18622397
- SPG4: null, competitive growth, minimal medium, Relative fitness score: 1.005 PMID:18622397
- YIL089W: null, competitive growth, minimal medium, Relative fitness score: 1.025 PMID:18622397
- NMA111: null, competitive growth, minimal medium, Relative fitness score: 1.005 PMID:18622397
- FAR10: null, competitive growth, minimal medium, Relative fitness score: 1.003 PMID:18622397
- YMR245W: null, competitive growth, minimal medium, Relative fitness score: 1.005 PMID:18622397; null, homozygous diploid, competitive growth, synthetic oak exudate medium (OAK) PMID:23103169
- DNF2: null, competitive growth, minimal medium, Relative fitness score: 1.013 PMID:18622397; null, homozygous diploid, competitive growth, rich medium (YPD) w/6% ethanol (ETH) PMID:23103169
- GPP2 (glycerol-1-phosphatase GPP2): null, competitive growth, minimal medium, Relative fitness score: 1.005 PMID:18622397; null, homozygous diploid, competitive growth, glycerol medium (YPG) PMID:23103169
- RPS23A: null, homozygous diploid, competitive growth, conditions that mimic Phase II of a batch fermentation (equi PMID:24040173
- CPR1 (peptidylprolyl isomerase CPR1): null, homozygous diploid, competitive growth, glycerol medium (YPG) PMID:23103169; null, homozygous diploid, competitive growth, rich medium (YPD) w/6% ethanol (ETH) PMID:23103169; null, homozygous diploid, competitive growth, synthetic complete medium (SC) PMID:23103169
- MET13 (methylenetetrahydrofolate reductase (NAD(P)H) MET13): null, competitive growth, minimal medium, Relative fitness score: 1.001 PMID:18622397; null, homozygous diploid, competitive growth, glycerol medium (YPG) PMID:23103169; null, homozygous diploid, competitive growth, rich medium (YPD) w/6% ethanol (ETH) PMID:23103169
- YKE4: null, homozygous diploid, competitive growth, glycerol medium (YPG) PMID:23103169; null, homozygous diploid, competitive growth, rich medium (YPD) w/6% ethanol (ETH) PMID:23103169; null, homozygous diploid, competitive growth, synthetic oak exudate medium (OAK) PMID:23103169; 1 more
- AFG2: reduction of function, competitive growth, minimal medium, Relative fitness score: 1.003 PMID:18622397
- AIR1: null, homozygous diploid, competitive growth, glycerol medium (YPG) PMID:23103169
- RPI1: null, competitive growth, minimal medium, Relative fitness score: 1.04 PMID:18622397; null, homozygous diploid, competitive growth, conditions that mimic Phase I of a batch fermentation (equiv PMID:24040173
- YJR056C: null, homozygous diploid, competitive growth, synthetic oak exudate medium (OAK) PMID:23103169
- UBP14: null, homozygous diploid, competitive growth, synthetic complete medium (SC) PMID:23103169
- BTT1: null, homozygous diploid, competitive growth, rich medium (YPD) w/6% ethanol (ETH) PMID:23103169
- ADE13: reduction of function, competitive growth, minimal medium, Relative fitness score: 1.006 PMID:18622397
- AGP1: null, competitive growth, minimal medium, Relative fitness score: 1.009 PMID:18622397
- FMP41: null, competitive growth, minimal medium, Relative fitness score: 1.001 PMID:18622397
- CRG1: null, competitive growth, minimal medium, Relative fitness score: 1.006 PMID:18622397
- YBL065W: null, homozygous diploid, competitive growth, synthetic complete medium (SC) PMID:23103169
- SCO2: null, competitive growth, minimal medium, Relative fitness score: 1.004 PMID:18622397
- EMC5: null, homozygous diploid, competitive growth, synthetic complete medium (SC) PMID:23103169
- BAG7 (GTPase-activating protein BAG7): null, competitive growth, minimal medium, Relative fitness score: 1.007 PMID:18622397
- GAT2: null, competitive growth, minimal medium, Relative fitness score: 1.007 PMID:18622397; null, homozygous diploid, competitive growth, glycerol medium (YPG) PMID:23103169; null, homozygous diploid, competitive growth, rich medium (YPD) w/6% ethanol (ETH) PMID:23103169; 1 more
- PRX1: null, competitive growth, minimal medium, Relative fitness score: 1.003 PMID:18622397; null, homozygous diploid, competitive growth, glycerol medium (YPG) PMID:23103169
- TDH1: null, homozygous diploid, competitive growth, synthetic oak exudate medium (OAK) PMID:23103169
- TIR1: null, homozygous diploid, competitive growth, glycerol medium (YPG) PMID:23103169
- PMT5 (putative dolichyl-phosphate-mannose-protein mannosyltransferase PMT5): null, competitive growth, minimal medium, Relative fitness score: 1.003 PMID:18622397
- YPT53: null, homozygous diploid, competitive growth, rich medium (YPD) w/6% ethanol (ETH) PMID:23103169
- VHS2: null, homozygous diploid, competitive growth, glycerol medium (YPG) PMID:23103169
- YPP1: reduction of function, competitive growth, minimal medium, Relative fitness score: 1.005 PMID:18622397
- YBR232C: null, competitive growth, minimal medium, Relative fitness score: 1.01 PMID:18622397
- GDH3 (glutamate dehydrogenase (NADP(+)) GDH3): null, homozygous diploid, competitive growth, synthetic complete medium (SC) PMID:23103169
- AIM6: null, competitive growth, minimal medium, Relative fitness score: 1.001 PMID:18622397
- BLS1: null, homozygous diploid, competitive growth, rich medium (YPD) w/6% ethanol (ETH) PMID:23103169; null, homozygous diploid, competitive growth, synthetic complete medium (SC) PMID:23103169
- CRC1: null, competitive growth, minimal medium, Relative fitness score: 1.003 PMID:18622397; null, homozygous diploid, competitive growth, glycerol medium (YPG) PMID:23103169
- SDC25: null, competitive growth, minimal medium, Relative fitness score: 1.009 PMID:18622397
- CNM1: null, competitive growth, minimal medium, Relative fitness score: 1.005 PMID:18622397
- SSA1: null, homozygous diploid, competitive growth, synthetic complete medium (SC) PMID:23103169
- PKC1: reduction of function, competitive growth, minimal medium, Relative fitness score: 1.004 PMID:18622397
- YGL081W: null, homozygous diploid, competitive growth, glycerol medium (YPG) PMID:23103169; null, homozygous diploid, competitive growth, synthetic oak exudate medium (OAK) PMID:23103169
- SMA1: null, competitive growth, minimal medium, Relative fitness score: 1.011 PMID:18622397
- YMR317W: null, competitive growth, minimal medium, Relative fitness score: 1.004 PMID:18622397
- YNL046W: null, competitive growth, minimal medium, Relative fitness score: 1.003 PMID:18622397
- AMD1: null, competitive growth, minimal medium, Relative fitness score: 1.04 PMID:18622397
- YIL165C: null, competitive growth, minimal medium, Relative fitness score: 1.039 PMID:18622397; null, homozygous diploid, competitive growth, glycerol medium (YPG) PMID:23103169; null, homozygous diploid, competitive growth, rich medium (YPD) w/6% ethanol (ETH) PMID:23103169; 1 more
- SHH4: null, competitive growth, minimal medium, Relative fitness score: 1.01 PMID:18622397; null, homozygous diploid, competitive growth, rich medium (YPD) w/6% ethanol (ETH) PMID:23103169
- AYR1: null, competitive growth, minimal medium, Relative fitness score: 1.004 PMID:18622397; null, homozygous diploid, competitive growth, glycerol medium (YPG) PMID:23103169; null, homozygous diploid, competitive growth, rich medium (YPD) w/6% ethanol (ETH) PMID:23103169
- AAP1: null, competitive growth, minimal medium, Relative fitness score: 1.024 PMID:18622397; null, homozygous diploid, competitive growth, conditions that mimic Phase I of a batch fermentation (equiv PMID:24040173
- MIT1 (Mit1p): null, competitive growth, minimal medium, Relative fitness score: 1.018 PMID:18622397
- HST1: null, homozygous diploid, competitive growth, synthetic complete medium (SC) PMID:23103169
- PAC2: null, competitive growth, minimal medium, Relative fitness score: 1.006 PMID:18622397
- APE3: null, homozygous diploid, competitive growth, synthetic complete medium (SC) PMID:23103169
- BNA5: null, competitive growth, minimal medium, Relative fitness score: 1.017 PMID:18622397
- YML047W-A: null, competitive growth, minimal medium, Relative fitness score: 1.007 PMID:18622397
- TDA8: null, competitive growth, minimal medium, Relative fitness score: 1.005 PMID:18622397; null, homozygous diploid, competitive growth, glycerol medium (YPG) PMID:23103169
- IRA1: reduction of function, competitive growth, minimal medium, Relative fitness score: 1.039 PMID:18622397
- GTS1: null, homozygous diploid, competitive growth, rich medium (YPD) w/6% ethanol (ETH) PMID:23103169
- HEM2: reduction of function, competitive growth, minimal medium, Relative fitness score: 1.024 PMID:18622397
- RNH203: null, homozygous diploid, competitive growth, rich medium (YPD) w/6% ethanol (ETH) PMID:23103169
- SHG1 (Shg1p): null, competitive growth, minimal medium, Relative fitness score: 1.008 PMID:18622397
- YLR112W (uncharacterized protein): null, competitive growth, minimal medium, Relative fitness score: 1.01 PMID:18622397
- MAM33: null, competitive growth, minimal medium, Relative fitness score: 1.02 PMID:18622397; null, homozygous diploid, competitive growth, synthetic oak exudate medium (OAK) PMID:23103169
- HTA2: null, homozygous diploid, competitive growth, synthetic oak exudate medium (OAK) PMID:23103169
- GMC2: null, homozygous diploid, competitive growth, rich medium (YPD) w/6% ethanol (ETH) PMID:23103169
- ARG81 (Arg81p): null, competitive growth, minimal medium, Relative fitness score: 1.008 PMID:18622397
- HSP30: null, competitive growth, minimal medium, Relative fitness score: 1.006 PMID:18622397
- KEI1: reduction of function, competitive growth, minimal medium, Relative fitness score: 1.003 PMID:18622397
- YGR026W: null, competitive growth, minimal medium, Relative fitness score: 1.023 PMID:18622397
- ECM27: null, competitive growth, minimal medium, Relative fitness score: 1.01 PMID:18622397
- PDR1: null, homozygous diploid, competitive growth, glycerol medium (YPG) PMID:23103169
- YPL113C: null, competitive growth, minimal medium, Relative fitness score: 1.005 PMID:18622397; null, homozygous diploid, competitive growth, synthetic oak exudate medium (OAK) PMID:23103169
- NHA1: null, homozygous diploid, competitive growth, synthetic complete medium (SC) PMID:23103169
- TRS65: null, competitive growth, minimal medium, Relative fitness score: 1.004 PMID:18622397
- YCX1: null, competitive growth, minimal medium, Relative fitness score: 1.001 PMID:18622397
- YHL017W: null, competitive growth, minimal medium, Relative fitness score: 1.013 PMID:18622397
- YPR147C: null, competitive growth, minimal medium, Relative fitness score: 1.002 PMID:18622397
- OTU1: null, competitive growth, minimal medium, Relative fitness score: 1.007 PMID:18622397
- GYP8: null, homozygous diploid, competitive growth, glycerol medium (YPG) PMID:23103169
- PUT7: null, competitive growth, minimal medium, Relative fitness score: 1.01 PMID:18622397
- HSP42: null, competitive growth, minimal medium, Relative fitness score: 1.002 PMID:18622397
- EMC3: null, homozygous diploid, competitive growth, synthetic complete medium (SC) PMID:23103169
- NNK1 (protein kinase NNK1): null, homozygous diploid, competitive growth, synthetic oak exudate medium (OAK) PMID:23103169
- YJU2: reduction of function, competitive growth, minimal medium, Relative fitness score: 1.006 PMID:18622397
- BBP1: reduction of function, competitive growth, minimal medium, Relative fitness score: 1.004 PMID:18622397
- YLR456W: null, homozygous diploid, competitive growth, glycerol medium (YPG) PMID:23103169
- SDP1: null, competitive growth, minimal medium, Relative fitness score: 1.007 PMID:18622397
- URE2: null, homozygous diploid, competitive growth, conditions that mimic Phase II of a batch fermentation (equi PMID:24040173
- CLN3: null, homozygous diploid, competitive growth, rich medium (YPD) w/6% ethanol (ETH) PMID:23103169
- YCH1: null, homozygous diploid, competitive growth, glycerol medium (YPG) PMID:23103169; null, homozygous diploid, competitive growth, rich medium (YPD) w/6% ethanol (ETH) PMID:23103169
- YJL215C: null, competitive growth, minimal medium, Relative fitness score: 1.017 PMID:18622397; null, homozygous diploid, competitive growth, glycerol medium (YPG) PMID:23103169; null, homozygous diploid, competitive growth, rich medium (YPD) w/6% ethanol (ETH) PMID:23103169; 2 more
- YLR297W: null, competitive growth, minimal medium, Relative fitness score: 1.004 PMID:18622397
- BCH2: null, homozygous diploid, competitive growth, synthetic oak exudate medium (OAK) PMID:23103169; null, homozygous diploid, competitive growth, conditions that mimic Phase II of a batch fermentation (equi PMID:24040173
- MKK2: null, competitive growth, minimal medium, Relative fitness score: 1.013 PMID:18622397
- NQM1: null, homozygous diploid, competitive growth, glycerol medium (YPG) PMID:23103169
- UTP20: reduction of function, competitive growth, minimal medium, Relative fitness score: 1.007 PMID:18622397
- YIL067C: null, competitive growth, minimal medium, Relative fitness score: 1.006 PMID:18622397
- ERS1: null, competitive growth, minimal medium, Relative fitness score: 1.055 PMID:18622397; null, homozygous diploid, competitive growth, glycerol medium (YPG) PMID:23103169
- STM1 (Stm1p): null, homozygous diploid, competitive growth, glycerol medium (YPG) PMID:23103169; null, homozygous diploid, competitive growth, rich medium (YPD) w/6% ethanol (ETH) PMID:23103169
- YBL036C: null, competitive growth, minimal medium, Relative fitness score: 1.001 PMID:18622397
- MES1: reduction of function, competitive growth, minimal medium, Relative fitness score: 1.003 PMID:18622397
- TRS33: null, competitive growth, minimal medium, Relative fitness score: 1.013 PMID:18622397; null, homozygous diploid, competitive growth, synthetic complete medium (SC) PMID:23103169
- BAR1: null, homozygous diploid, competitive growth, glycerol medium (YPG) PMID:23103169; null, homozygous diploid, competitive growth, rich medium (YPD) w/6% ethanol (ETH) PMID:23103169; null, homozygous diploid, competitive growth, synthetic complete medium (SC) PMID:23103169; 1 more
- LDO45 (Ldo45p): null, competitive growth, minimal medium, Relative fitness score: 1.003 PMID:18622397
- OYE2: null, homozygous diploid, competitive growth, conditions that mimic Phase II of a batch fermentation (equi PMID:24040173
- BUD30: null, homozygous diploid, competitive growth, conditions that mimic Phase II of a batch fermentation (equi PMID:24040173
- KAP95: reduction of function, competitive growth, minimal medium, Relative fitness score: 1.011 PMID:18622397
- RSF1: null, competitive growth, minimal medium, Relative fitness score: 1.014 PMID:18622397
- IMP21: null, homozygous diploid, competitive growth, rich medium (YPD) w/6% ethanol (ETH) PMID:23103169
- RFA1: reduction of function, competitive growth, minimal medium, Relative fitness score: 1.005 PMID:18622397
- FRE8: null, competitive growth, minimal medium, Relative fitness score: 1.002 PMID:18622397
- IGD1: null, competitive growth, minimal medium, Relative fitness score: 1.001 PMID:18622397
- YAL066W: null, homozygous diploid, competitive growth, synthetic complete medium (SC) PMID:23103169
- ADY2: null, competitive growth, minimal medium, Relative fitness score: 1.019 PMID:18622397; null, homozygous diploid, competitive growth, glycerol medium (YPG) PMID:23103169
- RCI50: null, competitive growth, minimal medium, Relative fitness score: 1.007 PMID:18622397
- DPB2: reduction of function, competitive growth, minimal medium, Relative fitness score: 1.013 PMID:18622397
- RRN5: reduction of function, competitive growth, minimal medium, Relative fitness score: 1.007 PMID:18622397
- YKL102C: null, competitive growth, minimal medium, Relative fitness score: 1.003 PMID:18622397; null, homozygous diploid, competitive growth, glycerol medium (YPG) PMID:23103169
- YMR294W-A: null, competitive growth, minimal medium, Relative fitness score: 1.002 PMID:18622397
- MRX16: null, competitive growth, minimal medium, Relative fitness score: 1.002 PMID:18622397
- DFP4: null, competitive growth, minimal medium, Relative fitness score: 1.004 PMID:18622397; null, homozygous diploid, competitive growth, synthetic oak exudate medium (OAK) PMID:23103169
- ALG1: reduction of function, competitive growth, minimal medium, Relative fitness score: 1.006 PMID:18622397
- LCB2: reduction of function, competitive growth, minimal medium, Relative fitness score: 1.016 PMID:18622397
- CWP2: null, competitive growth, minimal medium, Relative fitness score: 1.026 PMID:18622397
- ECM4: null, competitive growth, minimal medium, Relative fitness score: 1.012 PMID:18622397
- PEX34: null, competitive growth, minimal medium, Relative fitness score: 1.022 PMID:18622397
- VMA1 (H(+)-transporting V1 sector ATPase subunit A): null, competitive growth, minimal medium, Relative fitness score: 1.014 PMID:18622397
- CMG1 (Cmg1p): null, competitive growth, minimal medium, Relative fitness score: 1.005 PMID:18622397
- CHD1: null, homozygous diploid, competitive growth, glycerol medium (YPG) PMID:23103169; null, homozygous diploid, competitive growth, synthetic oak exudate medium (OAK) PMID:23103169
- KAR9: null, competitive growth, minimal medium, Relative fitness score: 1.002 PMID:18622397
- FMP33: null, homozygous diploid, competitive growth, glycerol medium (YPG) PMID:23103169
- RCR1 (Rcr1p): null, competitive growth, minimal medium, Relative fitness score: 1.022 PMID:18622397
- OYE3: null, homozygous diploid, competitive growth, rich medium (YPD) w/6% ethanol (ETH) PMID:23103169
- SPS100: null, competitive growth, minimal medium, Relative fitness score: 1.004 PMID:18622397; null, homozygous diploid, competitive growth, glycerol medium (YPG) PMID:23103169
- PEX18: null, competitive growth, minimal medium, Relative fitness score: 1.018 PMID:18622397; null, homozygous diploid, competitive growth, rich medium (YPD) w/6% ethanol (ETH) PMID:23103169
- RBH2: null, competitive growth, minimal medium, Relative fitness score: 1.006 PMID:18622397
- YGR164W: null, competitive growth, minimal medium, Relative fitness score: 1.001 PMID:18622397
- MRH1: null, competitive growth, minimal medium, Relative fitness score: 1.006 PMID:18622397
- BDH1: null, competitive growth, minimal medium, Relative fitness score: 1.017 PMID:18622397; null, homozygous diploid, competitive growth, glycerol medium (YPG) PMID:23103169; null, homozygous diploid, competitive growth, synthetic complete medium (SC) PMID:23103169
- YER186C: null, competitive growth, minimal medium, Relative fitness score: 1.002 PMID:18622397
- JLP1: null, competitive growth, minimal medium, Relative fitness score: 1.005 PMID:18622397
- FAT3: null, competitive growth, minimal medium, Relative fitness score: 1.007 PMID:18622397
- YER158C: null, competitive growth, minimal medium, Relative fitness score: 1.008 PMID:18622397
- HCS1: null, competitive growth, minimal medium, Relative fitness score: 1.011 PMID:18622397
- SEY1: null, homozygous diploid, competitive growth, rich medium (YPD) w/6% ethanol (ETH) PMID:23103169; null, homozygous diploid, competitive growth, synthetic complete medium (SC) PMID:23103169
- SVS1: null, competitive growth, minimal medium, Relative fitness score: 1.001 PMID:18622397
- IRC6: null, competitive growth, minimal medium, Relative fitness score: 1.005 PMID:18622397
- MYO2: reduction of function, competitive growth, minimal medium, Relative fitness score: 1.003 PMID:18622397
- COX6: null, homozygous diploid, competitive growth, conditions that mimic Phase II of a batch fermentation (equi PMID:24040173
- UBP12: null, competitive growth, minimal medium, Relative fitness score: 1.052 PMID:18622397
- KAP123: null, homozygous diploid, competitive growth, glycerol medium (YPG) PMID:23103169
- ATG16: null, homozygous diploid, competitive growth, rich medium (YPD) w/6% ethanol (ETH) PMID:23103169
- HXT10: null, competitive growth, minimal medium, Relative fitness score: 1.003 PMID:18622397
- SXM1: null, homozygous diploid, competitive growth, rich medium (YPD) w/6% ethanol (ETH) PMID:23103169; null, homozygous diploid, competitive growth, synthetic complete medium (SC) PMID:23103169
- YDL187C: null, competitive growth, minimal medium, Relative fitness score: 1.013 PMID:18622397
- GIS4: null, competitive growth, minimal medium, Relative fitness score: 1.003 PMID:18622397
- RNH70: null, homozygous diploid, competitive growth, rich medium (YPD) w/6% ethanol (ETH) PMID:23103169
- FKH2: null, competitive growth, minimal medium, Relative fitness score: 1.003 PMID:18622397
- NUT2: reduction of function, competitive growth, minimal medium, Relative fitness score: 1.006 PMID:18622397
- LSM3: reduction of function, competitive growth, minimal medium, Relative fitness score: 1.013 PMID:18622397
- MRC1: null, homozygous diploid, competitive growth, glycerol medium (YPG) PMID:23103169; null, homozygous diploid, competitive growth, synthetic complete medium (SC) PMID:23103169
- YEA6: null, competitive growth, minimal medium, Relative fitness score: 1.001 PMID:18622397
- YJL206C: null, competitive growth, minimal medium, Relative fitness score: 1.003 PMID:18622397; null, homozygous diploid, competitive growth, synthetic complete medium (SC) PMID:23103169
- LAM1: null, homozygous diploid, competitive growth, glycerol medium (YPG) PMID:23103169; null, homozygous diploid, competitive growth, synthetic complete medium (SC) PMID:23103169
- ULA1: null, competitive growth, minimal medium, Relative fitness score: 1.003 PMID:18622397
- DSL1: reduction of function, competitive growth, minimal medium, Relative fitness score: 1.004 PMID:18622397
- CTH1: null, competitive growth, minimal medium, Relative fitness score: 1.001 PMID:18622397; null, homozygous diploid, competitive growth, glycerol medium (YPG) PMID:23103169; null, homozygous diploid, competitive growth, rich medium (YPD) w/6% ethanol (ETH) PMID:23103169
- JJJ2: null, homozygous diploid, competitive growth, glycerol medium (YPG) PMID:23103169; null, homozygous diploid, competitive growth, rich medium (YPD) w/6% ethanol (ETH) PMID:23103169; null, homozygous diploid, competitive growth, synthetic complete medium (SC) PMID:23103169
- RPS27A: null, competitive growth, minimal medium, Relative fitness score: 1.017 PMID:18622397; null, homozygous diploid, competitive growth, glycerol medium (YPG) PMID:23103169
- CST9: null, homozygous diploid, competitive growth, rich medium (YPD) w/6% ethanol (ETH) PMID:23103169; null, homozygous diploid, competitive growth, synthetic complete medium (SC) PMID:23103169
- MRX10: null, competitive growth, minimal medium, Relative fitness score: 1.007 PMID:18622397
- SDH8: null, homozygous diploid, competitive growth, synthetic complete medium (SC) PMID:23103169; null, homozygous diploid, competitive growth, conditions that mimic Phase I of a batch fermentation (equiv PMID:24040173
- UBX3: null, competitive growth, minimal medium, Relative fitness score: 1.002 PMID:18622397; null, homozygous diploid, competitive growth, glycerol medium (YPG) PMID:23103169; null, homozygous diploid, competitive growth, rich medium (YPD) w/6% ethanol (ETH) PMID:23103169; 2 more
- YOR364W: null, competitive growth, YPD PMID:23103169; null, homozygous diploid, competitive growth, glycerol medium (YPG) PMID:23103169; null, homozygous diploid, competitive growth, conditions that mimic Phase I of a batch fermentation (equiv PMID:24040173; 1 more
- DJP1: null, competitive growth, minimal medium, Relative fitness score: 1.003 PMID:18622397
- NUP170: null, homozygous diploid, competitive growth, synthetic complete medium (SC) PMID:23103169
- YGR025W: null, competitive growth, minimal medium, Relative fitness score: 1.031 PMID:18622397
- TUB3: null, competitive growth, minimal medium, Relative fitness score: 1.008 PMID:18622397
- CCW22: null, competitive growth, minimal medium, Relative fitness score: 1.004 PMID:18622397
- EDE1: null, homozygous diploid, competitive growth, rich medium (YPD) w/6% ethanol (ETH) PMID:23103169
- TRM12 (tRNA(Phe) (4-demethylwyosine(37)-C(7)) aminocarboxypropyltransferase): null, competitive growth, minimal medium, Relative fitness score: 1.003 PMID:18622397; null, homozygous diploid, competitive growth, glycerol medium (YPG) PMID:23103169
- GFD2 (Gfd2p): null, competitive growth, minimal medium, Relative fitness score: 1.011 PMID:18622397
- PBS2 (mitogen-activated protein kinase kinase PBS2): null, homozygous diploid, competitive growth, synthetic oak exudate medium (OAK) PMID:23103169
- SED1: null, homozygous diploid, competitive growth, synthetic complete medium (SC) PMID:23103169
- ATG29: null, competitive growth, minimal medium, Relative fitness score: 1.016 PMID:18622397
- SKG3: null, competitive growth, minimal medium, Relative fitness score: 1.005 PMID:18622397; null, homozygous diploid, competitive growth, synthetic oak exudate medium (OAK) PMID:23103169
- YLR030W: null, competitive growth, minimal medium, Relative fitness score: 1.009 PMID:18622397
- ADY4: null, homozygous diploid, competitive growth, rich medium (YPD) w/6% ethanol (ETH) PMID:23103169
- SHU1: null, competitive growth, minimal medium, Relative fitness score: 1.012 PMID:18622397
- EDC1: null, homozygous diploid, competitive growth, glycerol medium (YPG) PMID:23103169
- IST1: null, homozygous diploid, competitive growth, glycerol medium (YPG) PMID:23103169
- CFT1: reduction of function, competitive growth, minimal medium, Relative fitness score: 1.004 PMID:18622397
- ASM4: null, homozygous diploid, competitive growth, glycerol medium (YPG) PMID:23103169; null, homozygous diploid, competitive growth, synthetic oak exudate medium (OAK) PMID:23103169
- MFT1: null, competitive growth, minimal medium, Relative fitness score: 1.018 PMID:18622397
- NEL1: null, competitive growth, minimal medium, Relative fitness score: 1.007 PMID:18622397
- YPL182C: null, competitive growth, minimal medium, Relative fitness score: 1.05 PMID:18622397
- TGL5: null, homozygous diploid, competitive growth, glycerol medium (YPG) PMID:23103169; null, homozygous diploid, competitive growth, rich medium (YPD) w/6% ethanol (ETH) PMID:23103169
- GNA1: reduction of function, competitive growth, minimal medium, Relative fitness score: 1.005 PMID:18622397
- YBL029W: null, competitive growth, minimal medium, Relative fitness score: 1.006 PMID:18622397
- YMR155W: null, competitive growth, minimal medium, Relative fitness score: 1.018 PMID:18622397
- YMR194C-A: null, competitive growth, minimal medium, Relative fitness score: 1.005 PMID:18622397
- SRL2: null, competitive growth, minimal medium, Relative fitness score: 1.043 PMID:18622397
- SUA7: reduction of function, competitive growth, minimal medium, Relative fitness score: 1.001 PMID:18622397
- RPN13: null, homozygous diploid, competitive growth, rich medium (YPD) w/6% ethanol (ETH) PMID:23103169; null, homozygous diploid, competitive growth, synthetic complete medium (SC) PMID:23103169
- DIF1: null, competitive growth, minimal medium, Relative fitness score: 1.001 PMID:18622397
- GPM3: null, competitive growth, minimal medium, Relative fitness score: 1.002 PMID:18622397
- PRP3 (U4/U6-U5 snRNP complex subunit PRP3): reduction of function, competitive growth, minimal medium, Relative fitness score: 1.001 PMID:18622397

Further genes annotated to more specific terms (115):
AAG1, ABP1, AGE1, AIM32, AKL1, ANK1, ARC18, AST1, ATG18, BDF2, BRP1, CKA2, CKB1, CKB2, CKI1, COS6, CUZ1, CWH43, DAS1, DFP3, DUR3, EDS1, EGD2, EGT2, ELM1,
END3, ERD1, ERP1, ERV25, EST2, EST3, FAA3, FIG4, FPR1, FTH1, GET3, GND1, GPM2, HGH1, HHO1, HHY1, HLJ1, HOS2, INP2, IPK1, IXR1, KIP1, MET32, MMS4, MSC1,
MSC2, MUK1, MUM2, MUP1, NHP10, NUT1, PCL9, PCT1, PDR17, PER33, PEX2, PFA3, PFD1, PHB1, PRO2, PSY1, PUF2, RAD16, RAD2, RAD59, RPL38, RTN1, RTT103, RTT107, SBE22,
SCW11, SLC1, SND3, SSA3, STI1, STP1, SWC5, SYH1, TEL1, TOM1, TPO3, UBP1, UGA3, UIP4, VBA2, VID22, VTC1, YAP6, YBL028C, YBL070C, YBR013C, YBR032W, YCL046W, YCR023C, YCR043C,
YDR154C, YEL1, YER119C-A, YFL013W-A, YFT2, YGR022C, YHM2, YJL182C, YKR073C, YLR374C, YML034C-A, YML057C-A, YMR253C, YNL324W, YOR342C

Child terms with annotated genes: competitive fitness: increased (ethanol) (635)
